microRNA set: Nfe2l1
Species: Mus musculus
Database: miEAA, miRTarBase mature

microRNAs (2):
- mmu-miR-15a-5p
- mmu-miR-541-5p
